Organism: Xenopus laevis
Source: Gene Ontology annotations
Aspect: biological process
Evidence codes: IEA electronic annotation; ISS sequence or structural similarity

Genes annotated directly (1):
- lhx1.L (LIM homeobox 1 L homeolog): acts upstream of or within, ISS

Genes annotated directly: acts upstream of or within, IEA (4):
- sall1.S (spalt-like transcription factor 1 S homeolog)
- sall3.S (spalt-like transcription factor 3 S homeolog)
- sall3.L (spalt-like transcription factor 3 L homeolog)
- pak1.S (p21 protein (Cdc42/Rac)-activated kinase 1 S homeolog)

Further genes annotated to more specific terms (2):
celsr2.L, itgb1.S

GO term: post-embryonic development
The process whose specific outcome is the progression of the organism over time, from the completion of embryonic development to the mature structure. See embryonic development.
Identifier: GO:0009791
Parent terms: is a multicellular organismal process; part of multicellular organism development
Child terms with annotated genes: larval development (1); post-embryonic animal morphogenesis (1)
